Organism: Drosophila melanogaster
Source: FlyEnrichr library GO Biological Process GeneRIF Predicted zscore
Set type: genes predicted for the term from their co-expression with genes already linked to it

Genes (68):
- scaf (scarface)
- scf (supercoiling factor)
- Rab7 (Rab7)
- cora (coracle)
- SCAR (SCAR)
- RhoGAP18B (Rho GTPase activating protein at 18B)
- CDase (Ceramidase)
- sw (short wing)
- Sar1 (Secretion-associated Ras-related 1)
- Atg6 (Autophagy-related 6)
- SREBP (Sterol regulatory element binding protein)
- Arp3 (Actin-related protein 3)
- Rab11 (Rab11)
- Strica (Ser/Thr-rich caspase)
- GABPI (beta4GalNAcTB pilot)
- Hipk (Homeodomain interacting protein kinase)
- Tbce (Tubulin-binding cofactor E)
- CG3251 (uncharacterized protein)
- CG5961 (uncharacterized protein)
- Swip-1 (Swiprosin-1)
- Gtpx (Glutathione peroxidase homolog with thioredoxin peroxidase activity)
- gammaCOP (Coat Protein (coatomer) gamma)
- Hem (HEM-protein)
- Manf (Mesencephalic astrocyte-derived neurotrophic factor)
- alphaSnap (alpha Soluble NSF attachment protein)
- loco (locomotion defects)
- l(2)gd1 (lethal (2) giant discs 1)
- Klp64D (Kinesin-like protein at 64D)
- Sec6 (Secretory 6)
- Vps2 (Vacuolar protein sorting 2)
- CtsL1 (Cathepsin L1)
- Rab5 (Rab5)
- Rop (Ras opposite)
- mbf1 (multiprotein bridging factor 1)
- Gale (UDP-galactose 4'-epimerase)
- 14-3-3zeta (14-3-3zeta)
- Dark (Death-associated APAF1-related killer)
- Rab6 (Rab6)
- PPO3 (Prophenoloxidase 3)
- Pat1 (Protein interacting with APP tail-1)
- pigs (pickled eggs)
- Cdk5 (Cyclin-dependent kinase 5)
- Rac1 (Rac1)
- shrb (shrub)
- cpa (capping protein alpha)
- flw (flapwing)
- MAPk-Ak2 (MAP kinase activated protein-kinase-2)
- Vps16A (Vacuolar protein sorting 16A)
- Jra (Jun-related antigen)
- Exo84 (Exocyst 84)
- hook (hook)
- sqh (spaghetti squash)
- mTerf3 (mitochondrial transcription termination factor 3)
- Xbp1 (X box binding protein-1)
- Opa1 (Optic atrophy 1)
- Uvrag (UV-resistance associated gene)
- EndoGI (Endonuclease G inhibitor)
- cindr (CIN85 and CD2AP related)
- spi (spitz)
- cpb (capping protein beta)
- egr (eiger)
- Pngl (PNGase-like)
- Sara (Smad anchor for receptor activation)
- Rab2 (Rab2)
- Mo25 (Mo25)
- Vha100-1 (Vacuolar H[+] ATPase 100kD subunit 1)
- drk (downstream of receptor kinase)
- blanks (blanks)

Gene set: cellular carbohydrate metabolic process (GO:0044262)
